# positive regulation of mesenchymal stem cell migration

Organism: Macaca mulatta
Source: Gene Ontology annotations
Aspect: biological process
Evidence codes: IEA electronic annotation

Any process that activates or increases the frequency, rate or extent of mesenchymal stem cell migration.

Genes annotated directly (1):
- FBXO5 (F-box protein 5): involved in, IEA

Identifier: GO:1905322
Synonyms: up regulation of mesenchymal stem cell migration; up-regulation of mesenchymal stem cell migration; upregulation of mesenchymal stem cell migration
Parent terms: is a positive regulation of cell migration; is a regulation of mesenchymal stem cell migration
Regulates: positively regulates mesenchymal stem cell migration
